# regulation of phosphatidylinositol 3-kinase/protein kinase B signal transduction

Organism: Homo sapiens
Source: Gene Ontology annotations
Aspect: biological process
Evidence codes: IBA biological aspect of ancestor; IDA direct assay; IEA electronic annotation; IMP mutant phenotype; ISS sequence or structural similarity; TAS traceable author statement

Any process that modulates the frequency, rate or extent of phosphatidylinositol 3-kinase/protein kinase B signal transduction.

Genes annotated directly (18):
- PTEN (phosphatase and tensin homolog): involved in, IBA
- FBXL2 (F-box and leucine rich repeat protein 2): involved in, IDA PMID:23604317
- RRAS (RAS related): involved in, IMP PMID:24705357
- PTPN13 (protein tyrosine phosphatase non-receptor type 13): involved in, IDA PMID:23604317; IBA
- PIP5K1C (phosphatidylinositol-4-phosphate 5-kinase type 1 gamma): involved in, TAS; IEA
- MIR21 (microRNA 21): involved in, ISS (occurs in fibroblast of cardiac tissue)
- PDE3B (phosphodiesterase 3B): involved in, IMP (part of regulation of angiogenesis) PMID:21840392
- PIP5K1A (phosphatidylinositol-4-phosphate 5-kinase type 1 alpha): involved in, TAS; IEA
- INPP4A (inositol polyphosphate-4-phosphatase type I A): involved in, IBA
- PPP1R16B (protein phosphatase 1 regulatory subunit 16B): involved in, IMP (occurs in glomerular endothelial cell) PMID:25007873; IBA
- PIP5K1B (phosphatidylinositol-4-phosphate 5-kinase type 1 beta): involved in, TAS; IEA
- RICTOR (RPTOR independent companion of MTOR complex 2): involved in, IDA PMID:15718470; IEA
- RAPGEF3 (Rap guanine nucleotide exchange factor 3): involved in, IMP (part of regulation of angiogenesis) PMID:21840392
- RNF41 (ring finger protein 41): acts upstream of or within, IDA PMID:17145873
- RCN3 (reticulocalbin 3): involved in, IMP PMID:28939891
- CEACAM1 (CEA cell adhesion molecule 1): involved in, ISS
- INPP4B (inositol polyphosphate-4-phosphatase type II B): involved in, IBA
- DIPK2A (divergent protein kinase domain 2A): involved in, IDA PMID:23784961; IBA

Genes annotated directly: involved in, IEA (4):
CEP55, MTOR, NTRK2, PIPSL

Further genes annotated to more specific terms (249):
ADAM8, ADORA1, ADRA2A, ADRA2B, ADRA2C, ADTRP, AGT, AIM2, AKR1C2, AKR1C3, AKT1, AMBRA1, ANGPT1, APP, ARFGEF1, ARRB2, AXL, BAG4, BANK1, BECN1, BTBD10, C1QBP, CALCR, CASS4, CBL,
CCDC88A, CCL19, CCL21, CCL3, CCL5, CCR7, CD19, CHI3L1, CIB1, CPNE1, CRYBA1, CSF1R, CSF3, CX3CL1, CX3CR1, DAB2IP, DAG1, DCN, DDIT3, DDR1, DDR2, DRD2, DRD3, EFNA5, EGF,
EGFR, ENG, EPHA7, EPHA8, ERBB3, ERFE, EXTL3, F2R, F2RL1, FAM110C, FERMT2, FGF2, FGFR1, FGFR3, FGR, FKBP5, FLCN, FLT1, FLT3, FN1, FPR2, FSHR, FYN, GAB1, GAS6,
GATA3, GCNT2, GDF15, GFRAL, GH1, GPER1, GRM2, H19, HAX1, HBEGF, HCLS1, HCST, HGF, HIP1, HLA-G, HNF1A, HPSE, HYAL2, IAPP, IGF1, IGF1R, IGF2, IL18, IL1B, IL1R1,
IL26, INPP5E, INPP5K, INS, INSR, IRS1, IRS2, ITGB1, ITGB1BP1, JAK2, KDR, KIT, KLF4, LAMA1, LARGE1, LEMD2, LEP, LIN28A, LTK, MAGI2, MAZ, MFHAS1, MIR126, MIR138-1, MIR145,
MIR146A, MIR199A1, MIR206, MIR20A, MIR29A, MIR29B1, MIR29C, MIR34A, MIR34B, MIR34C, MIR375, MIR449A, MIR675, MIRLET7F1, MMP3, MST1R, MSTN, MTDH, MUL1, MYDGF, MYOC, MYORG, NEDD4, NGF, NHERF1,
NKX3-1, NLRC3, NOP53, NOX4, NRXN1, NTF3, NTRK1, NTRK3, NTS, OSBPL8, OSM, OTUD3, P2RX4, P2RY12, PARK7, PDCD6, PDGFA, PDGFB, PDGFC, PDGFD, PDGFRA, PDGFRB, PDPK1, PECAM1, PHB1,
PHLDA3, PHLPP1, PIK3AP1, PIK3CA, PIK3CB, PIK3CG, PIK3IP1, PIK3R5, PINK1, PIP5KL1, PLEKHA1, PLK3, PLXNB1, PPARA, PPP2CA, PPP2R1A, PRKCA, PRKD1, PROS1, PRR5, PRR5L, PTK2, PTK2B, PTPN1, PTPN11,
PTPN6, PTPRJ, RACK1, RAMP3, RASD2, RELN, RET, RTN4, RUBCN, RYK, SELP, SEMA3E, SEMA4D, SEMA5A, SFRP5, SH2B3, SIRT1, SIRT7, SLC9D1, SPRY2, SRC, STAMBP, STOX1, TCF7L2, TEK,
TGFB1, TGFB2, TGFBR1, THBS1, THEM4, THPO, TNF, TREM2, TSC2, TSPYL5, TWIST1, TXN, TYRO3, UNC5B, USP49, VAV1, VAV2, VAV3, VEGFA, VEGFB, WDR91, WNT16, WNT5A, XBP1

Identifier: GO:0051896
Synonyms: regulation of phosphatidylinositol 3-kinase signaling/protein kinase B signal transduction; regulation of PI3K-PKB/Akt pathway; regulation of PI3K/Akt signal transduction; regulation of PI3K/PKB signal transduction
Parent terms: is a regulation of intracellular signal transduction
Regulates: regulates phosphatidylinositol 3-kinase/protein kinase B signal transduction
Child terms with annotated genes: positive regulation of phosphatidylinositol 3-kinase/protein kinase B signal transduction (193); negative regulation of phosphatidylinositol 3-kinase/protein kinase B signal transduction (68)
